Curated Gene Ontology annotations of one organism
Evidence codes: EXP inferred from experiment

extracellular region (cellular component, GO:0005576)
- P0DP95 (Mu-theraphotoxin-Osp1a): located in, EXP PMID:25754331

Organism: Orphnaecus sp. Sibaliw
